abnormal spleen size
Mus musculus, Mouse Genome Informatics, Mammalian Phenotype annotations of single-gene genotypes

deviation from the normal spleen size

Identifier: MP:0002224
Parent terms: is a abnormal spleen morphology; is a abnormal lymph organ size
Child terms with annotated genes: enlarged spleen (845); small spleen (406); abnormal spleen weight (351)
Further genes annotated only to more specific terms: 1172

Genes whose perturbation gives this phenotype (2):
- Csf2 (colony stimulating factor 2 (granulocyte-macrophage)): Csf2<tm1Ard>/Csf2<tm1Ard> PMID:11119498
- Zic2 (zinc finger protein of the cerebellum 2): Zic2<iso>/Zic2<iso> PMID:29992973
